ATOMOXETINE HYDROCHLORIDE
Homo sapiens, DGIdb

Targets (7):
- CYP2D6 (cytochrome P450 family 2 subfamily D member 6 (gene/pseudogene)): DTC, FDA
- HTR7 (5-hydroxytryptamine receptor 7): PharmGKB
- JUN (Jun proto-oncogene, AP-1 transcription factor subunit): DTC
- SLC6A2 (solute carrier family 6 member 2): inhibitor; ChEMBL, GuideToPharmacology, PharmGKB, TEND, TTD, TdgClinicalTrial
- SLC6A3 (solute carrier family 6 member 3): inhibitor; GuideToPharmacology
- SLC6A4 (solute carrier family 6 member 4): inhibitor; GuideToPharmacology
- TSHR (thyroid stimulating hormone receptor): DTC
